# positive regulation of lipase activity

Organism: Homo sapiens
Source: miEAA, miRPathDB GO Biological process mature

microRNAs (9):
- hsa-miR-125a-5p
- hsa-miR-133a-5p
- hsa-miR-133b
- hsa-miR-146b-5p
- hsa-miR-200b-3p
- hsa-miR-200c-3p
- hsa-miR-206
- hsa-miR-22-3p
- hsa-miR-630
